Set: DG(15:0/24:1(15Z)/0:0)
Species: Homo sapiens
Database: Harmonizome dataset HMDB Metabolites of Enzymes
Link: http://www.hmdb.ca/metabolites/HMDB07094
Set type: metabolite
Association: protein-metabolite associations by manual literature curation
Measurement: association by literature curation

Genes (120):
LIPF TRPC3 PRKCD PRKCA PLCB2 CDC42BPB CDS1 PLCE1 PRKD3 PGS1 MYO9B PLCD3 CHPT1 PRKCB CIT MOGAT1 TRPC6 PDZD8 RAPGEF2 PRKD2 DEF8 SNTG1 PITPNM1 ROCK1 BRAF
TNS2 PLEKHM3 ARHGEF2 RASSF1 PNPLA3 STAC2 PRKCE VAV2 RACGAP1 SGMS2 RASGRP3 DGKB ARAF DGKQ PNLIP ARHGAP29 CHN2 DGAT2 DAGLB CDIPT PLCB4 AWAT2 KSR2 CHN1 PNPLA2
TRPC7 VAV3 PCYT1A DGKA PLCH1 ARHGEF28 PLPP1 LIPE AGK AKAP13 PNLIPRP3 LIPG DGKE LPL PRKD1 RASGRP1 STAC MOGAT3 CDC42BPG MOGAT2 GMIP UNC13C SGMS1 CDC42BPA DGKI
PLEKHM1P1 VAV1 ROCK2 PRKCQ STAC3 DGKD DGKG LIPC MYO9A CEL PNPLA4 DGKH DAGLA RASGRP2 DGKZ DGKK UNC13A PNLIPRP1 ARHGAP45 PLPP2 PLCB3 AWAT1 RASSF5 PLPP3 UNC13B
GAL3ST1 PLCH2 PRKCZ PLCG2 PLCD1 PRKCG PLCB1 PRKCH RASGRP4 PLCD4 RAF1 KSR1 CDS2 PNLIPRP2 DGAT1 DGAT2L6 PLEKHM1 PLCZ1 PRKCI PLCG1
